Set: SHP-77
Species: Homo sapiens
Database: Harmonizome dataset Sanger Dependency Map Cancer Cell Line Proteomics
Description: cell line derived from Small Cell Lung Carcinoma Tumour (Cell Model Passports, SIDM01078)
Link: https://cellmodelpassports.sanger.ac.uk/passports/SIDM01078
Set type: cell line
Association: gene-cell line associations by differential expression of genes across cell lines
Measurement: protein expression by mass spectrometry

Higher abundance (99):
- ADI1 (acireductone dioxygenase 1)
- AGL (amylo-alpha-1,6-glucosidase and 4-alpha-glucanotransferase)
- AP3D1 (adaptor related protein complex 3 subunit delta 1)
- AP3S2 (adaptor related protein complex 3 subunit sigma 2)
- ARFGAP3 (ARF GTPase activating protein 3)
- ARRB2 (arrestin beta 2)
- ASNS (asparagine synthetase (glutamine-hydrolyzing))
- ATP6V1H (ATPase H+ transporting V1 subunit H)
- AVL9 (AVL9 cell migration associated)
- B4GALNT1 (beta-1,4-N-acetyl-galactosaminyltransferase 1)
- CALCB (calcitonin related polypeptide beta)
- CCAR2 (cell cycle and apoptosis regulator 2)
- CCDC51 (coiled-coil domain containing 51)
- CD2BP2 (CD2 cytoplasmic tail binding protein 2)
- CHLSN (cholesin)
- COL6A3 (collagen type VI alpha 3 chain)
- CRK (CRK proto-oncogene, adaptor protein)
- CSNK2B (casein kinase 2 beta)
- EEF1E1 (eukaryotic translation elongation factor 1 epsilon 1)
- EFCAB5 (EF-hand calcium binding domain 5)
- EIF2B4 (eukaryotic translation initiation factor 2B subunit delta)
- ELAVL2 (ELAV like RNA binding protein 2)
- ERP29 (endoplasmic reticulum protein 29)
- EXOC4 (exocyst complex component 4)
- FKBP2 (FKBP prolyl isomerase 2)
- GAPVD1 (GTPase activating protein and VPS9 domains 1)
- GDAP1 (ganglioside induced differentiation associated protein 1)
- GNL1 (G protein nucleolar 1)
- GRP (gastrin releasing peptide)
- HAS1 (hyaluronan synthase 1)
- HAX1 (HCLS1 associated protein X-1)
- HIP1R (huntingtin interacting protein 1 related)
- HMGB3 (high mobility group box 3)
- HSP90AA1 (heat shock protein 90 alpha family class A member 1)
- HSPA2 (heat shock protein family A (Hsp70) member 2)
- HUWE1 (HECT, UBA and WWE domain containing E3 ubiquitin protein ligase 1)
- HYOU1 (hypoxia up-regulated 1)
- IGFBP2 (insulin like growth factor binding protein 2)
- ITIH2 (inter-alpha-trypsin inhibitor heavy chain 2)
- KRT14 (keratin 14)
- LOC442389
- MAGEA4 (MAGE family member A4)
- MAGED2 (MAGE family member D2)
- MTMR9 (myotubularin related protein 9)
- NEMF (nuclear export mediator factor)
- NOL8 (nucleolar protein 8)
- NOVA1 (NOVA alternative splicing regulator 1)
- NUDCD1 (NudC domain containing 1)
- NUDCD3 (NudC domain containing 3)
- NUP214 (nucleoporin 214)
- PAAF1 (proteasomal ATPase associated factor 1)
- PAM (peptidylglycine alpha-amidating monooxygenase)
- PCSK1 (proprotein convertase subtilisin/kexin type 1)
- PDIA6 (protein disulfide isomerase family A member 6)
- PEX6 (peroxisomal biogenesis factor 6)
- PRMT5 (protein arginine methyltransferase 5)
- PRPF3 (pre-mRNA processing factor 3)
- PSMC3 (proteasome 26S subunit, ATPase 3)
- PSMC4 (proteasome 26S subunit, ATPase 4)
- PSMC5 (proteasome 26S subunit, ATPase 5)
- PSMD1 (proteasome 26S subunit, non-ATPase 1)
- PSMD11 (proteasome 26S subunit, non-ATPase 11)
- PSMD3 (proteasome 26S subunit, non-ATPase 3)
- PSMD7 (proteasome 26S subunit, non-ATPase 7)
- PSMD8 (proteasome 26S subunit, non-ATPase 8)
- RAC3 (Rac family small GTPase 3)
- RECQL5 (RecQ like helicase 5)
- RNY3P9 (RNY3 pseudogene 9)
- RUVBL1 (RuvB like AAA ATPase 1)
- RUVBL2 (RuvB like AAA ATPase 2)
- SCAMP3 (secretory carrier membrane protein 3)
- SCG2 (secretogranin II)
- SIN3A (SIN3 transcription regulator family member A)
- SNAP25 (synaptosome associated protein 25)
- SNX22 (sorting nexin 22)
- SRP19 (signal recognition particle 19)
- SRP54 (signal recognition particle 54)
- SRP68 (signal recognition particle 68)
- SRSF4 (serine and arginine rich splicing factor 4)
- SV2A (synaptic vesicle glycoprotein 2A)
- SYTL2 (synaptotagmin like 2)
- TACC2 (transforming acidic coiled-coil containing protein 2)
- TERF2 (telomeric repeat binding factor 2)
- TERF2IP (TERF2 interacting protein)
- TMEM230 (transmembrane protein 230)
- TP53RK (TP53 regulating kinase)
- TRC-GCA13-1 (tRNA-Cys (anticodon GCA) 13-1)
- TRMT6 (tRNA methyltransferase 6 non-catalytic subunit)
- TTN (titin)
- TUBB2B (tubulin beta 2B class IIb)
- TUBGCP2 (tubulin gamma complex component 2)
- UBQLN2 (ubiquilin 2)
- UBQLN4 (ubiquilin 4)
- VGF (VGF nerve growth factor inducible)
- VTN (vitronectin)
- WWP2 (WW domain containing E3 ubiquitin protein ligase 2)
- XRCC5 (X-ray repair cross complementing 5)
- XRCC6 (X-ray repair cross complementing 6)
- ZPR1 (ZPR1 zinc finger)

Lower abundance (97):
- DOCK10 (dedicator of cytokinesis 10)
- DUS2 (dihydrouridine synthase 2)
- SDHAF2 (succinate dehydrogenase complex assembly factor 2)
- TALDO1 (transaldolase 1)
- FNDC3B (fibronectin type III domain containing 3B)
- CEP44 (centrosomal protein 44)
- EARS2 (glutamyl-tRNA synthetase 2, mitochondrial)
- TDRD5 (tudor domain containing 5)
- GDI2 (GDP dissociation inhibitor 2)
- THOC1 (THO complex subunit 1)
- KLF16 (KLF transcription factor 16)
- RBM22 (RNA binding motif protein 22)
- HERC1 (HECT and RLD domain containing E3 ubiquitin protein ligase family member 1)
- BNIP1 (BCL2 interacting protein 1)
- COIL (coilin)
- QKI (QKI, KH domain containing RNA binding)
- AK3 (adenylate kinase 3)
- CHIC2 (cysteine rich hydrophobic domain 2)
- CWC15 (CWC15 spliceosome associated protein)
- CLN6 (CLN6 transmembrane ER protein)
- PSMB4 (proteasome 20S subunit beta 4)
- POLR2I (RNA polymerase II subunit I)
- KPNA7 (karyopherin subunit alpha 7)
- ENDOD1 (endonuclease domain containing 1)
- ABAT (4-aminobutyrate aminotransferase)
- SUCLA2 (succinate-CoA ligase ADP-forming subunit beta)
- MAP3K20 (mitogen-activated protein kinase kinase kinase 20)
- SNRPC (small nuclear ribonucleoprotein polypeptide C)
- RBX1 (ring-box 1)
- COXFA4 (cytochrome c oxidase associated subunit FA4)
- MRPS18C (mitochondrial ribosomal protein S18C)
- GLUD1 (glutamate dehydrogenase 1)
- MRPS30 (mitochondrial ribosomal protein S30)
- TBL2 (transducin beta like 2)
- SGPL1 (sphingosine-1-phosphate lyase 1)
- ADGB (androglobin)
- ANK1 (ankyrin 1)
- PML (PML nuclear body scaffold)
- SASS6 (SAS-6 centriolar assembly protein)
- PSMG2 (proteasome assembly chaperone 2)
- SUPV3L1 (Suv3 like RNA helicase)
- SH3BP1 (SH3 domain binding protein 1)
- RBM3 (RNA binding motif protein 3)
- PSMB2 (proteasome 20S subunit beta 2)
- CEL (carboxyl ester lipase)
- PPP1CC (protein phosphatase 1 catalytic subunit gamma)
- SNORA49 (small nucleolar RNA, H/ACA box 49)
- CD58 (CD58 molecule)
- RPS4X (ribosomal protein S4 X-linked)
- RAC1 (Rac family small GTPase 1)
- SDF4 (stromal cell derived factor 4)
- PNMA5 (PNMA family member 5)
- UBE2Z (ubiquitin conjugating enzyme E2 Z)
- LACTB (lactamase beta)
- CDC16 (cell division cycle 16)
- YBX3 (Y-box binding protein 3)
- CNNM3 (cyclin and CBS domain divalent metal cation transport mediator 3)
- NELL1 (neural EGFL like 1)
- HMCES (5-hydroxymethylcytosine binding, ES cell specific)
- ABHD16A (abhydrolase domain containing 16A, phospholipase)
- MLPH (melanophilin)
- CDC42 (cell division cycle 42)
- IGFBPL1 (insulin like growth factor binding protein like 1)
- C15orf62 (chromosome 15 open reading frame 62)
- ABCC1 (ATP binding cassette subfamily C member 1 (ABCC1 blood group))
- RAB11B (RAB11B, member RAS oncogene family)
- MUC5AC (mucin 5AC, oligomeric mucus/gel-forming)
- HNRNPAB (heterogeneous nuclear ribonucleoprotein A/B)
- RBM5 (RNA binding motif protein 5)
- ALDH6A1 (aldehyde dehydrogenase 6 family member A1)
- SUCLG1 (succinate-CoA ligase GDP/ADP-forming subunit alpha)
- TRUB2 (TruB pseudouridine synthase family member 2)
- ALDH18A1 (aldehyde dehydrogenase 18 family member A1)
- BICD2 (BICD cargo adaptor 2)
- MYOF (myoferlin)
- GFAP (glial fibrillary acidic protein)
- ZBTB33 (zinc finger and BTB domain containing 33)
- GTF2I (general transcription factor IIi)
- KDM5B (lysine demethylase 5B)
- POLR2G (RNA polymerase II subunit G)
- PNKD (PNKD metallo-beta-lactamase domain containing)
- MRPS12 (mitochondrial ribosomal protein S12)
- PLSCR3 (phospholipid scramblase 3)
- ERH (ERH mRNA splicing and mitosis factor)
- DIP2B (DIP2 acetate--CoA ligase B (putative))
- TP53I11 (tumor protein p53 inducible protein 11)
- GNB2 (G protein subunit beta 2)
- CAPN7 (calpain 7)
- VAPA (VAMP associated protein A)
- PRPH (peripherin)
- CCNL2 (cyclin L2)
- BNIP3L (BCL2 interacting protein 3 like)
- TRBV7-6 (T cell receptor beta variable 7-6)
- UBL5 (ubiquitin like 5)
- EED (embryonic ectoderm development)
- CNBP (CCHC-type zinc finger nucleic acid binding protein)
- SOAT1 (sterol O-acyltransferase 1)
